# Psoriasis

Organism: Homo sapiens
Source: miEAA, miRWalk Diseases mature

microRNAs (3):
- hsa-miR-203a-3p
- hsa-miR-31-5p
- hsa-miR-125b-5p
